PMC7884719-41598 2021 83348 MOESM3 ESM.xlsx-male port-EGR1 EGR1
Homo sapiens, Enrichr library Rummagene transcription factors

Study: PMC7884719
Set type: gene sets mined from supplementary tables of open-access papers
Resource: https://rummagene.com/

Genes (965):
THY1, ARL5B, AP1G1, NRCAM, SNAPC4, PRICKLE2, CORO2B, TBC1D13, DCX, HSPB3, TUB, ZNF189, RAB3GAP2, CDH10, TUG1, ETNK1, MARK2, CADPS, TMEM151B, HMGCS1, BLTP3B, ABI1, USP9X, CDKN2A, BRD4,
KCNC2, WDFY3, BRWD1, HAPSTR1, NRXN1, HOMER2, YY1, GPR3, FOSL2, TUSC3, CSRNP3, IRF4, ZNF219, NPHP4, FBXO21, FSTL3, ADAMTS8, DPPA4, TRAF3, CCDC125, RAB3B, XRN2, SV2B, GRM2, HS3ST2,
NT5E, RGS2, TP53BP1, KALRN, ATXN3, E2F3, SLC2A14, SNCA, ZNF267, NDFIP2, PSEN2, CLDN1, DNAL4, ADRB1, TNR, RAD18, PRPH2, NRN1, AKT1S1, NKAPL, DOCK4, EME2, SLC7A6, GPR85, LIG4,
CLYBL, NEDD4L, ADAMTS3, NETO1, DHCR24, MICAL2, CH25H, AK5, KIF5C, CREM, GRK5, SEL1L3, PHLDB3, DDX52, KIFAP3, RHOJ, PTGER3, CERS6, ITGA9, SNAI2, KLHL31, LRFN4, SPATA7, CACNB1, BNIP3,
DDX21, PCDH11X, FZD7, CMAS, PDGFRA, TCERG1L, SPRN, DYRK2, ABCC5, KCNA1, PCSK1, PACRGL, RAPH1, CELSR3, GRIN2B, BANP, IL12RB2, SORT1, LDB2, ENAH, MARK1, ZDHHC23, CCK, RAB22A, TNFAIP1,
NPFFR2, NR4A2, CDC14A, SLC7A8, SRPRB, POU2F2, AP3M2, PEX14, GFRA1, ANGPT2, OSBPL6, PDZRN4, AGBL4, HSPA9, MMAB, CRYGS, GPD2, GOLGA3, JUNB, DERL3, ARL10, ZFP1, PAK1IP1, PHF8, AJAP1,
PSMC1, APC, SSTR2, KBTBD2, DOCK9, BUB1B-PAK6, CPLX2, SBK1, MBOAT7, MAPK11, MSANTD2, ST8SIA2, ZMPSTE24, DNAJC4, IGF1, SSBP4, NUAK1, MRPL28, RAB3D, RNF145, WARS2, WTIP, PLK2, UBE2C, TRIM9,
DLGAP4, ONECUT2, PDP1, SPRY3, AKAP13, FAM47E-STBD1, PTPRT, VPS8, MAST4, FADS2, OPCML, NUFIP2, SPRED2, TBC1D22B, KIAA1549L, SULF2, SEZ6L, NF2, VXN, GABRA2, FZD9, SH3RF1, HOOK1, ATP2A2, NNAT,
ZDHHC5, TIMM17A, CPAP, CSMD2, GABRB3, DUSP6, DIRAS2, GOLGB1, CIB2, NIN, PGAP3, SARM1, TRIM11, CLSTN2, ITGA3, GPR22, ARHGAP20, CAMK1D, PLXNA2, AKIRIN1, PRKCA, CFAP410, KCNQ3, LARP4, CD84,
RANBP3, CPXM2, AKAP11, TLNRD1, ACER3, KCNN2, KCNQ2, ULBP2, PHACTR2, GALNT3, SETBP1, MYRFL, CCBE1, PXDN, TMEM120B, MFSD12, TMEM158, PRKAG2, PCDHB4, MBD1, NPAS4, TM2D2, SPATA2L, TLE3, FMNL1,
ERG28, CCND2, BCL11B, TIMM13, SPCS3, FUT9, ADAMTSL2, NDC1, CLK1, SLC2A13, SETD5, PHF24, NAV3, KPNA2, LDHC, RIMBP2, ACVR1, TTC9B, ARHGAP10, APMAP, GPR45, NBN, FAM47E, PPEF1, ATRN,
B3GALT6, NCOA5, TEX12, TMF1, DNAJC27, TRIM36, EGR4, SST, PAK3, ZFP14, TRHDE, WFDC1, SERTAD4, PSD3, UBAP1L, KLF12, CAMSAP2, PTN, CDK13, NTRK3, KCTD1, HAUS7, TM9SF2, TSTD1, PPP1R10,
FLRT1, R3HDM2, ELOVL6, DLC1, FREM3, FKBP11, GPR158, TNIK, ZNF654, MOB2, FRMD6, POU3F1, SIK1, TRIB2, MAP2K4, HSPA12A, CCNT1, UBASH3B, ATP6AP2, NCALD, CFB, SQLE, PTPRE, NR4A3, AREL1,
NHS, LRCH1, NUP58, TBPL1, GALNT1, LMNB2, CHORDC1, ULBP1, PSMA4, TNS2, CFHR4, UFM1, CCNY, DUSP4, SLC2A3, CSNK1G1, B3GALT2, PTPN1, SRGAP3, CAPN15, MEIOC, MYO19, TMC5, DLL4, VPS16,
HTR2C, PRKDC, CSDC2, ENC1, XYLT1, RANBP6, UHMK1, UBE2Q1, PTPN2, DRD5, KIF1B, ATP6V1H, DNAJB5, KITLG, CES2, ATG4D, SCN3B, PVR, MRO, CYRIA, SCN9A, PCSK2, CELF2, CHN1, FGF14,
SULF1, RXFP1, EPCAM, CIAO1, ZBTB46, FAAP100, TTC19, PHLDB2, MED20, DDAH1, ZFP69, PRKCE, CYP3A5, KCNV1, MAFG, DLX2, STK40, ADAMTS5, ZNF362, STK4, RAB3C, CASD1, HMGCR, GRIN2A, SLC30A9,
ELAVL4, MAP3K13, RBFOX2, RND3, BMAL2, VTI1A, CHD2, TNS3, ALLC, MEIS3P2, ETF1, RBM17, HTR2A, MAP4K3, SLC25A16, DDX27, CALN1, VPS13D, RABEP2, AGFG1, MRTFA, EXOC6, AURKA, HLA-DQB1, SMYD2,
DDHD1, MEIS3P1, LRRC75B, PDHX, TCTN2, NELL2, ST3GAL2, SFI1, CNNM1, TLN2, SKIL, TMEM178B, PLCG2, GRIA3, RGS17, MAP1B, PTEN, COPB1, CACNB2, SLC39A10, RYR2, NRXN2, PHF20L1, CACTIN, ZNF518B,
SEMA5A, MMD, PLXNA1, NFAT5, MICOS10-NBL1, ZDHHC21, RASAL2, ETV5, EPHA4, AAK1, PRKD2, IGFBP7, MAGI3, BRINP1, RELN, HAGHL, ZDHHC13, OLFM1, STXBP5L, HES5, JAK1, RNF150, MAPK4, HLA-DQB2, PRDM8,
AHRR, ATL1, CHRNA10, ZFP3, ADAM11, PDE4D, EXOC4, CHRNE, EPPK1, POSTN, KLHL2, NUDT4, GID4, VGF, TAC1, CSN1S1, SCG2, GALNT11, FEZF2, SYT12, FAABTP, PWWP3B, ATG10, LMX1A, NF1,
VASH1, SLC9A6, SHANK2, SLC7A14, NELL1, GNG4, NR4A1, AZIN1, ECPAS, ITGA8, GATC, NRF1, MTPN, OLFM3, GRIA2, CNOT6L, DSCAM, CAMK2B, MLX, EIF4G2, WIF1, TSPAN13, SCN8A, ENO1, VCAN,
ILDR2, CRH, SYNJ1, CLEC4A, NBL1, LRRTM2, MTHFS, RARB, SPATS2, DYNC1H1, ADM, BIRC2, HPD, SPATA19, ARHGEF3, PCDH11Y, UBE2D3, CDC14C, TMEM150C, ARHGAP36, TRIB1, SYNCRIP, TMEM74B, PCDH17, BEGAIN,
NAPG, TENT5C, KRT17, ATP1B3, CADM1, STK32A, L1TD1, RBM15B, ZNF618, GABRA5, LRPPRC, RAB6C, SGIP1, LNPEP, CFHR3, MTMR3, SLITRK6, GHSR, PDE4A, GFER, CNTNAP2, MCPH1, SEC14L2, SPPL3, NAB2,
CPNE4, SLFN5, KCNB2, UBXN2B, SNAP25, MEIS3, SYNPO2, CST5, TET3, XKR4, CCDC93, ZYG11B, CHST9, EVI5L, TTC17, CEP57L1, TBL1XR1, CDC14B, MACF1, GALNT9, FABP3, NETO2, MAL2, ARC, RNF24,
BPNT2, RAB6D, CTNNAL1, LGI1, EMSY, PDXDC1, PDS5B, INTS6, KIT, SERPINF1, LRP8, CCDC181, ENSA, SIRPA, MSI2, NEU3, ASTN1, NRP1, BCAP29, ACADL, MROH1, NDUFS1, ITGA4, MAP3K12, SOS1,
NAV1, KCNK1, IGDCC3, STRIP2, KCNG3, CEP164, CAP1, LRRC3B, CADPS2, ADCYAP1, SPRED1, ERCC6L2, OSBPL3, ADGRF1, RTF1, ELAVL2, ERCC1, COLEC11, ELANE, COL3A1, TMEM38A, SPRY4, TRPM8, ASAP1, GPR83,
SPRY2, RHBDD2, TWF1, KLHL11, EGR2, MTMR9, MOSPD1, KCNMA1, HSPA4, SNRK, SERPINB8, AFF2, CACNA2D1, MATR3, MON1A, ZNF341, VDAC1, H2AC8, ERP44, TNRC18, SLC24A1, CLTC, RYBP, RGL1, AHI1,
ATP2C2, MTHFR, SNX10, DYNLL1, BICDL1, SACS, CUL5, GFOD1, HES1, DNLZ, KCNJ15, IARS1, CACNA1C, ETS2, ZNF836, SLC16A7, MECOM, NDUFAF4, MBOAT2, SLC4A8, BDNF, PPARGC1B, POGZ, AAAS, MECP2,
NOL6, LONRF2, CACHD1, GPR26, HOMER1, KCTD16, SLC38A7, DNAJC13, TFG, ARL15, CENPI, OSBPL8, HBS1L, PAK6, B3GNT3, ARPC5, PRICKLE1, SIRT5, ST8SIA4, SYP, CASK, CAPZA2, JRKL, TAF10, TENM3,
SCNN1A, MMADHC, LGALS8, GABRA1, IGFBP3, DIP2A, DGKG, CACUL1, SPRY1, KCNT2, NECTIN1, RGS4, FAM162B, LIN37, ADAM22, PIK3CA, SYT17, KLHL10, ZFC3H1, HSPH1, MED31, HSD17B6, NIPA2, TOP3A, HSPB6,
PTGS2, DCAF12, CD8A, MTERF1, NPR3, TM7SF3, ZFTA, RFK, EEIG2, TOX4, SCN2A, PDXDC2P, RPL7L1, EPHA5, POGLUT1, MMP16, SLAMF7, FBXL20, CCT8, ZNF174, SEL1L, ARHGAP21, HIVEP2, KIF21A, GFRA2,
CLCN3, RAPGEF2, ZKSCAN2, ATG2B, SFSWAP, H2AC4, NR3C1, HNMT, SPEN, HS3ST4, SLC6A17, UBR4, NCAM2, OCA2, TAFA1, ICMT, SORBS2, SMAD3, FRZB, EPHA10, KCNK7, DUSP5, KAZN, STIMATE, STAC3,
ULBP3, ADCY9, KCNMB3, DIO2, FNDC3A, HSD17B12, PGM2L1, CDK15, IRF2BP2, MED13, CYSLTR1, RAB6A, FXN, LMBRD2, DNAJB1, SLC35F1, BRAF, TRAK1, ACSL4, EMC1, TMEM9B, TOGARAM2, SRRM4, TRMT9B, KIAA1549,
SHISA6, ANKRD13B, NEUROD6, KMT2B, RAP2A, SLC38A2, CMYA5, YRDC, MOB3A, ZNF184, NPTX2, LRP1B, SIPA1L3, SMAD2, BMP2, TMSB4X, EPB41L4B, PDK3, CFAP44, ATP2B2, MTX2, ZBTB18, NUP188, ZBTB21, SLC38A1,
DMXL2, ELOVL4, CXCL14, PXMP4, KCND3, LNPK, GNG2, TSSK2, TOP2B, GAD2, SH3BP5L, FCER2, PSMA5, PTPRO, BORCS6, EHD3, SHMT2, PER2, RAB8B, FBXO33, NUDT16, NPTN, ARID4A, RAB15, ALDH1A2,
RNF139, TAF1B, GET1, PLXNA4, EPHB2, HELZ, CDX2, LRCH3, DHX8, NOS1AP, MIGA2, SPEF2, PTCHD1, VCPIP1, ZNF880, ZNF841, RNF2, EPOP, CHML, ROCK2, BAG2, CDC42BPA, VSTM2L, DGKZ, DLGAP2,
CDH11, TAMALIN, LMO4, CALU, LSMEM1, OLFML2B, SLCO4C1, SLC4A4, RHEB, SAMTOR, ZXDC, KHDRBS3, SERPINF2, NBEA, LAMA4, DUSP1, COL12A1, PTPRA, POLR3B, TAOK1, KCNS3, ENTPD4, ABCB9, DKK1, PURG,
KLF9, GUF1, SNTB2, TPP2, HTR7, BRINP2, CARMIL2, UBE2QL1, TMEM33, ANKRD37, KCNJ6, USP21, CALHM2, PPP1R3C, UBN2, MYO1B, RALGPS2, ST8SIA3, HMBOX1, LRRFIP1, ZMYND8, FBXW7, PGAP1, KCNB1, FGF13,
ASNSD1, ZNF804B, CAAP1, MEDAG, SYT4, UBE3A, SLC6A3, RUNX3, NAA80, ZNF831, KLHL23, SLC1A1, PLA2G5, ZNF597, MEGF9
